Organism: Homo sapiens
Source: Harmonizome dataset HuGE Navigator Gene-Phenotype Associations
Set type: phenotype
Association: gene-phenotype associations by automated GWAS curation
Measurement: genetic association by text-mining

Genes (14):
- ACE (angiotensin I converting enzyme)
- GSTM1 (glutathione S-transferase mu 1)
- GSTT1 (glutathione S-transferase theta 1)
- HFE (homeostatic iron regulator)
- HLA-A (major histocompatibility complex, class I, A)
- HLA-B (major histocompatibility complex, class I, B)
- HLA-C (major histocompatibility complex, class I, C)
- HLA-DQA1 (major histocompatibility complex, class II, DQ alpha 1)
- HLA-DQB1 (major histocompatibility complex, class II, DQ beta 1)
- HLA-DRB1 (major histocompatibility complex, class II, DR beta 1)
- IL6 (interleukin 6)
- MEFV (MEFV innate immunity regulator, pyrin)
- TYMS (thymidylate synthetase)
- VDR (vitamin D receptor)

Set: Joint Diseases
